microRNA set: CA10
Species: Homo sapiens
Database: miEAA, miRTarBase mature

microRNAs (1):
- hsa-miR-148b-3p
